GATA6 (GATA binding protein 6)
Homo sapiens, LncTarD

Negatively regulated targets (1):
- MIR100HG (mir-100-let-7a-2-mir-125b-1 cluster host gene): Colorectal cancer, transcriptional regulation, chemoresistance(+);WNT/beta-catenin signaling pathway(-); PMID 29035371
